Gene set: Colon C99 PDB:200070 C99 CRC65
Species: Homo sapiens
Database: Enrichr library ProteomicsDB 2020
Set type: proteins with high abundance in a cell line or tissue by mass spectrometry
Resource: https://www.proteomicsdb.org/

Genes (485):
LMAN2, SACK1F, REST, RGL2, ARHGAP32, DBI, ALG5, SELENBP1, SHROOM1, ITGB8, ACO2, DNAJC25, RAB20, DHRS3, CKMT1B, TUT7, STX3, PHF21A, TSPAN15, CLMN, EIF4EBP2, TMEM38B, BCL2L15, NAAA, PMS2P11,
PRSS8, VIL1, BARD1, ELF3, CAPN5, SPHK2, RNF170, BAIAP2L1, PTRHD1, TMEM161A, FAAP100, TMSB4X, SENP6, CYCS, DLG1, SIK2, ANXA4, AK3, HTATIP2, ARHGEF10L, TNRC18, STX16, PCCB, DGAT1, ALDH3A2,
PCCA, ERO1A, PSME1, DDC, ANKS4B, MVP, SUCLG2, GALNT12, TMUB2, MYO1D, ZBTB2, TSC22D1, PLOD2, QSOX1, TLE1, ZNF703, ARSL, NCOA2, TPCN1, MST1R, GALNT4, MPST, NBEAL1, PLP2, JAG1,
MOCS3, SCIN, POLI, C14orf119, ZKSCAN1, SULT2B1, CMPK1, DCTD, LGALS3, SPRYD7, ATP1A1, DYNC1I1, SRI, TMEM141, PNMA2, USP54, LPCAT4, UCHL3, NDEL1, FCHO2, ABHD14B, ACSS2, DLD, TMEM135, STK24,
LGALS3BP, HEBP2, ADAT1, GPA33, LYST, ADCK1, ARMC10, ETHE1, VPS13B, EPB41L1, PCK1, MARVELD3, NDRG1, PIR, SNX7, ANKRD22, ACAA1, TBC1D9B, HINT1, DOCK6, PPA2, DCAF10, PRUNE2, CGN, SIAE,
GDA, MUC13, ATP8B1, MAGT1, ATP1B1, C8orf82, MANSC1, R3HCC1L, ACAA2, COQ5, UGT1A6, CA9, LAD1, COX4I1, CHMP4C, CRYL1, DDAH1, SGK3, GOLM1, UBL3, KIF16B, EHHADH, UTS2, FXYD3, CISD3,
EPC1, NEK3, EPCAM, GORAB, PANK1, SCAP, CAT, GNPTAB, DGKQ, HSD17B2, TSPAN1, ETFDH, S100A11, CASK, UQCRC1, C1orf116, FABP1, GSKIP, RIN2, ANXA11, OS9, SLC35A1, PPP1R11, CRAT, ACAD11,
HLCS, MAPK8IP3, PDXDC1, FHIP1B, TMEM59, BSPRY, HNMT, ICA1, PHF12, ANXA13, KRTCAP3, KBTBD11, TOMM34, CHMP4B, CD46, TMEM120A, HNF4A, AGPAT2, AGMAT, POF1B, KRT20, GFPT1, HEPH, BCOR, SERPINB1,
ALDH3A1, GPX2, TJP3, HEBP1, AK2, MT-ND6, PLEKHA6, CTSA, CA12, MTCL2, TIMM8A, RAB25, COXFA4L3, TSPAN6, GIPC2, STAP2, ANKRD10, HMGCS2, ACOT11, FPGT, CCDC85C, SCP2, RMDN2, IGFBP4, PRDX5,
SFXN5, ZDHHC3, TTC21B, TMPPE, NAXD, MAOA, ARHGEF40, MIX23, PATJ, ATP10B, EXPH5, SORD, LSR, ARG2, HADH, KIAA1671, LATS1, SULT1A3, SACK1H, PDIA4, GLB1, GSTK1, COL17A1, MFSD6, HSD17B11,
MSRB2, PPP1R1B, TMEM168, GTF2IRD1, HDAC8, NME6, ELOVL1, HOOK1, ECM1, MYO15B, RASAL1, GPATCH2, ALG13, DHRS7, PLXNB1, HEXB, ARHGEF5, AKR1B10, CMTM4, EPB41L2, ENGASE, EPS8L1, GMDS, AZGP1, IRF2BP2,
PACS2, NEBL, CHCHD4, MYO5B, TACC2, FBXO11, TMEM87A, TMED4, PCBD1, TRIM2, ERP44, TTC38, KGD4, CLIC1, CDH17, TMEM128, EPS8L3, EEPD1, MYO1A, CHD9, ACSL5, PFKFB2, SPPL2B, ACY1, HDHD3,
PBLD, PTRH1, SDCBP2, ATP7A, NDUFAF6, MTFR1, FERMT1, LCLAT1, GPSM2, KIAA0930, ADAM15, LRRC57, TRERF1, CEACAM5, PDCD6IP, CANT1, MTUS1, MKRN1, TM9SF2, PIK3C2B, EBAG9, MYO7B, ERMP1, PLBD1, BDH1,
S100P, ACSM3, OPLAH, RAB17, PFKFB4, ENTPD6, CPT1A, CEACAM1, BTD, PRR15, FDPS, GLCE, BROX, ZNF316, USH1C, LRP10, CAB39L, SLC39A7, FAM8A1, MRPL14, FRK, KLF5, DPEP1, KDM4C, ARID5B,
ACO1, RAB11FIP5, GALC, P2RX4, ITGB6, PIGO, PIGG, VGLL4, NHLRC3, CLDN4, STARD13, PHYH, ALDH1B1, YY1AP1, RILP, VAMP8, TPMT, ACOX1, ARHGAP39, CLDN3, ZNRF2, GPR180, GALNT6, ASL, PCMTD1,
KIAA1191, TXN, FBXL8, LMO7, CDS1, CHCHD10, ME3, CBFA2T2, LIMA1, BKGD, PPP1R13B, RIPK3, DIAPH2, CES2, AKAP1, PLEKHG4, ITPKC, GORASP1, SUMO3, IDH1, SLC35B3, PXMP4, STX17, EPB41L4B, SREBF2,
CHDH, PARP4, SYAP1, HADHB, LARP6, ZDHHC6, CBLB, BPNT1, PRDX4, LPIN3, TSPAN8, RAVER2, ALDH2, ARHGAP5, GALM, TMCC1, TOM1L1, PLS1, RALGAPA2, ABCC3, ANO10, DNAJC5, SH3D19, AK1, POMP,
NDRG2, COA5, LGALS4, DENND4C, CTSS, ARHGEF35, TMED5, PARS2, GMPR2, CKB, ARHGAP8, FAAH, OXNAD1, SYNGR2, ALG11, USP40, HACL2, SDC4, SFT2D2, MYH14, SPR, ZNF629, KIAA1217, MAST4, ACP1,
COX17, FARP2, GOLIM4, TST, FAM177A1, MBOAT1, ALDH6A1, ADCK5, TEP1, DUSP23, PDZD8, ZDHHC20, XYLB, CNNM4, GALNT3, UGP2, NDUFA8, TJP2, TMT1B, AHDC1, RBM47, C19orf33, TPRN, AKR7A3, PARP16,
DLG3, ABCB1, ENTPD5, MAPRE3, BPHL, CTPS2, FCER1G, EPHX2, NHSL3, SLC27A2
